microRNA set: Elovl5
Species: Mus musculus
Database: miEAA, NPInter mature

microRNAs (23):
mmu-miR-1893, mmu-miR-1929-5p, mmu-miR-204-5p, mmu-miR-211-5p, mmu-miR-24-1-5p, mmu-miR-24-2-5p, mmu-miR-297a-3p, mmu-miR-297b-3p, mmu-miR-297c-3p, mmu-miR-466a-3p, mmu-miR-466b-3p, mmu-miR-466c-3p, mmu-miR-466d-3p, mmu-miR-466e-3p, mmu-miR-467a-3p, mmu-miR-467b-3p, mmu-miR-467d-3p, mmu-miR-467e-3p, mmu-miR-467g, mmu-miR-543-3p, mmu-miR-568, mmu-miR-669f-3p, mmu-miR-669m-3p
